GO term: GDP-dissociation inhibitor activity
Species: Saccharomyces cerevisiae S288C
Database: Gene Ontology annotations
Description: Prevents the dissociation of GDP from a GTPase, thereby preventing GTP from binding.
Identifier: GO:0005092
Synonyms: GDI
Parent terms: is a GTPase regulator activity
Child terms with annotated genes: Rab GDP-dissociation inhibitor activity (1); Rho GDP-dissociation inhibitor activity (2)
Aspect: molecular function
Evidence codes: IBA biological aspect of ancestor; IDA direct assay; IEA electronic annotation; IMP mutant phenotype

Genes annotated directly (6):
- ASC1 (40S ribosomal protein RACK1 ASC1): enables, IDA (has input GPA2) PMID:17591772; IEA
- BFA1 (Bfa1p): enables, IDA (has input TEM1) PMID:19948498
- GDI1 (Gdi1p): enables, IEA
- MRS6 (GTPase-activating protein MRS6): enables, IEA
- RDI1 (Rdi1p): enables, IEA
- TIF5 (translation initiation factor eIF5): enables, IDA PMID:20485439; IMP PMID:20485439; IBA

Further genes annotated to more specific terms (1):
PXL1
